Mixed phenotype acute leukemia with t(v;11q23.3)
Homo sapiens, Orphanet rare diseases and associated genes

Identifier: ORPHA:589595
Parent terms: is a Mixed phenotype acute leukemia

Associated genes (3):
- AFF1 (ALF transcription elongation factor 1): part of a fusion gene
- FLT3 (fms related receptor tyrosine kinase 3): disease-causing somatic mutation(s), PMID:27069254 PMID:29072953 PMID:26276768
- KMT2A (lysine methyltransferase 2A): part of a fusion gene, PMID:27069254 PMID:29072953 PMID:26276768
